Organism: Mus musculus
Source: Gene Ontology annotations
Aspect: molecular function
Evidence codes: IEA electronic annotation; ISO sequence orthology; ISS sequence or structural similarity

Genes annotated directly (1):
- Adh7: enables, IEA; ISS; ISO

GO term: omega-hydroxydecanoate dehydrogenase activity
Catalysis of the reaction: 10-hydroxydecanoate + NAD+ = 10-oxodecanoate + H+ + NADH.
Identifier: GO:0050153
Synonyms: w-hydroxydecanoate dehydrogenase activity
Parent terms: is a oxidoreductase activity, acting on the CH-OH group of donors, NAD or NADP as acceptor
